Organism: Homo sapiens
Source: MSigDB 2026.2.Hs, positional gene sets

Members (60):
- SAXO6 (stabilizer of axonemal microtubules 6)
- CCT2 (chaperonin containing TCP1 subunit 2)
- NUP107 (nucleoporin 107)
- NUP107-DT
- PTPRB-AS1 (PTPRB antisense RNA 1)
- LINC02442 (long independently transcribed non-coding RNA 2442)
- RPL39P28 (ribosomal protein L39 pseudogene 28)
- ATP5PDP4 (ATP synthase peripheral stalk subunit d pseudogene 4)
- IFNG-AS1 (IFNG regulatory antisense RNA 1)
- MIR3913-1 (microRNA 3913-1)
- C1GALT1P1 (C1GALT1 pseudogene 1)
- RPL10P12 (ribosomal protein L10 pseudogene 12)
- CPSF6 (cleavage and polyadenylation specific factor 6)
- LYZ (lysozyme)
- MYRFL (myelin regulatory factor like)
- PTPRR-AS1 (PTPRR antisense RNA 1)
- LINC01479 (long independently transcribed non-coding RNA 1479)
- LINC02408 (long independently transcribed non-coding RNA 2408)
- CPM (carboxypeptidase M)
- PRANCR (progenitor renewal associated non-coding RNA)
- PTPRB (protein tyrosine phosphatase receptor type B)
- PRELID2P1 (PRELI domain containing 2 pseudogene 1)
- LINC02420 (long independently transcribed non-coding RNA 2420)
- MIR1279 (microRNA 1279)
- RAB3IP (RAB3A interacting protein)
- SZRD1P1 (SZRD1 pseudogene 1)
- LRRC10 (leucine rich repeat containing 10)
- IL26 (interleukin 26)
- PTPRR (protein tyrosine phosphatase receptor type R)
- RPS26P45 (ribosomal protein S26 pseudogene 45)
- LINC02384 (long independently transcribed non-coding RNA 2384)
- KRT8P39 (keratin 8 pseudogene 39)
- CNOT2 (CCR4-NOT transcription complex subunit 2)
- RNU7-4P (RNA, U7 small nuclear 4 pseudogene)
- MDM2 (MDM2 proto-oncogene)
- IL22 (interleukin 22)
- RPSAP12 (ribosomal protein SA pseudogene 12)
- RNU4-65P (RNA, U4 small nuclear 65, pseudogene)
- MRPL40P1 (mitochondrial ribosomal protein L40 pseudogene 1)
- LINC02821 (long independently transcribed non-coding RNA 2821)
- RAB3IP-DT (RAB3IP divergent transcript)
- YEATS4 (YEATS domain containing 4)
- RAP1B (RAP1B, member of RAS oncogene family)
- KCNMB4 (potassium calcium-activated channel subfamily M regulatory beta subunit 4)
- IFNG (interferon gamma)
- LINC03240 (long independently transcribed non-coding RNA 3240)
- RN7SL804P (RNA, 7SL, cytoplasmic 804, pseudogene)
- RPL7P42 (ribosomal protein L7 pseudogene 42)
- NTAN1P3 (N-terminal asparagine amidase pseudogene 3)
- FRS2 (fibroblast growth factor receptor substrate 2)
- LINC02421 (long independently transcribed non-coding RNA 2421)
- SLC35E3 (solute carrier family 35 member E3)
- FAHD2P1 (fumarylacetoacetate hydrolase domain containing 2 pseudogene 1)
- MIR3913-2 (microRNA 3913-2)
- SNORA70G (small nucleolar RNA, H/ACA box 70G)
- BEST3 (bestrophin 3)
- DYRK2 (dual specificity tyrosine phosphorylation regulated kinase 2)
- HNRNPA1P70 (heterogeneous nuclear ribonucleoprotein A1 pseudogene 70)
- LINC02373 (long independently transcribed non-coding RNA 2373)
- LINC03241 (long independently transcribed non-coding RNA 3241)

Gene list: chr12q15
Ensembl 116 genes in cytogenetic band chr12q15
Exact source: Ensembl 116 human gene annotation on the GRCh38.p14 reference chromosomes only.
